# protein-N-terminal-alanine acetyltransferase activity

Organism: Pseudomonas aeruginosa PAO1
Source: Gene Ontology annotations
Aspect: molecular function
Evidence codes: IBA biological aspect of ancestor; IEA electronic annotation

Catalysis of the reaction: acetyl-CoA + N-terminal L-alanyl-[protein] = CoA + H+ + N-terminal N(alpha)-acetyl-L-alanyl-[protein].

Genes annotated directly (4):
- PA3248 (hypothetical protein): enables, IBA
- PA5433 (hypothetical protein): enables, IBA
- rimI (peptide n-acetyltransferase RimI): enables, IEA; IBA
- rimJ (ribosomal protein alanine acetyltransferase): enables, IEA; IBA

Identifier: GO:0008999
Synonyms: peptide-alanine-alpha-N-acetyltransferase activity
Parent terms: is a protein-N-terminal amino-acid acetyltransferase activity
